Organism: Gallus gallus
Source: Gene Ontology annotations
Aspect: molecular function
Evidence codes: IDA direct assay; IEA electronic annotation

Genes annotated directly (3):
- ACACA (acetyl-CoA carboxylase alpha): enables, IDA PMID:11027684; IDA PMID:16931873
- PROX1 (prospero homeobox 1): enables, IEA
- RXRA (retinoid X receptor alpha): enables, IEA

GO term: DNA binding domain binding
Binding to a protein's DNA binding domain (DBD).
Identifier: GO:0050692
Synonyms: DBD binding
Parent terms: is a protein domain specific binding
